microRNA set: Regulation of mRNA stability by proteins that bind AU-rich elements
Species: Homo sapiens
Database: miEAA, miRPathDB Reactome mature

microRNAs (19):
- hsa-miR-378a-3p
- hsa-miR-3666
- hsa-miR-100-5p
- hsa-miR-651-3p
- hsa-miR-3152-5p
- hsa-miR-4295
- hsa-miR-615-3p
- hsa-miR-24-3p
- hsa-miR-423-3p
- hsa-miR-92a-3p
- hsa-miR-1276
- hsa-miR-301b-3p
- hsa-miR-324-5p
- hsa-miR-5588-5p
- hsa-miR-653-5p
- hsa-miR-4799-3p
- hsa-miR-4720-5p
- hsa-miR-17-3p
- hsa-miR-331-3p
